Organism: Homo sapiens
Source: Harmonizome dataset DisGeNET Gene-Disease Associations
Set type: disease
Association: gene-disease associations curated from genetic association studies
Measurement: genetic association by data aggregation from genome-wide association and other genetic association studies

Genes (1054):
CD163, OAS1, TGFB1, TLR8, IFT140, SCRG1, MPO, MTA3, CPT2, RAB40B, SRY, NCAM1, PTPN11, PLA2G1B, GTF2H1, PARP1, ABCB4, AGL, PPM1A, MLXIPL, SCD, H2AZ1, PTGS2, IL13RA2, VIM,
LOXL2, SOCS3, HTRA2, PARN, CCL20, LUM, FSTL1, CXCL12, RPSA, RBP4, TGFB2, TICAM2, MBL2, FGF2, GSK3B, FNDC5, ITGA5, ARL6, GPC3, BBS5, ZNF267, MPI, BCL2, GSR, IKBKG,
PTPN1, DES, OFD1, LGALS3BP, TM7SF2, TIPE2, PER2, HPGDS, TNFRSF6B, IGF2, MERTK, DNASE2, CXCL2, DECR1, BAX, JUND, SLIT2, PDE4B, FLT1, CCL3, SLC25A10, ZEB2, CD151, HNF1A, SENP1,
IL4, LALBA, ACTB, NT5E, FGF19, CRK, HBEGF, EPHB2, TPH1, PLAU, ATN1, DNER, TRPM7, KRT18, GDE1, YWHAZ, CD14, WDR35, STAT5B, MYD88, PDGFA, MMP13, FOXO1, OGFRL1, MFAP1,
PPM1G, FGF5, LIF, KRAS, XBP1, KHDRBS1, IL13, FGF7, ADRA1A, CX3CR1, CDH11, POU2F1, CNR2, CCN1, ALDH2, AGT, TWIST1, STX2, FGFR2, PLOD2, AKR1B10, DPP9, TNPO3, KLF6, ITPA,
STMN2, ARG1, RAC1, NQO1, TNFSF10, MMP8, STAT1, PSMC5, USP4, CXCL10, ITGA9, E2F1, ROBO1, USP39, WAS, MAT2A, HTN3, CDK4, FBN1, IGFBP1, RPGRIP1L, BRD4, SKIC2, SLC5A2, NUCB1,
IKBKE, NOTCH3, DNM2, NAT10, HAMP, MAP3K7, SMN1, IGF1, AGRP, TGFBR1, EGF, ENTPD1, CCL4, BBIP1, TMED7-TICAM2, COL5A2, DNMT1, BRSK2, LPAR1, SEPTIN9, ATG5, GNAQ, DLL4, MET, TUG1,
SPHK1, IL37, IL6, PRKAB1, COL11A2, CASP3, SOAT1, PIK3CA, SPINT2, ADAM17, MYOCD, MAML1, UGT1A7, CHDH, GLO1, IFT122, BGN, CYP27A1, SLC17A5, GRN, SPTBN1, CLEC7A, PDGFRB, GSPT2, CBLL2,
ELAVL2, CIDEC, DLAT, NRDC, PHPT1, CAPN2, PNPLA6, TIMP2, PRKAA2, PHKG2, SYNM, IGFBP3, KRT19, HNRNPA1, TGFBR2, LOXL1, ANXA5, FGF4, TNFRSF10B, FADD, CARD10, TXNRD3, VEGFA, AP1S1, PDGFC,
MKKS, CD36, RHBDF2, HNF4A, CASP1, SLCO6A1, HLA-B, HDAC2, HDAC1, SPINT1, ADAMTS1, F13A1, RIPK3, KRT8, CYP1A2, TFPI, CCL5, SESN2, ADIPOR2, JAM2, FBL, PCSK9, PINK1, PHKA2, ALPP,
P4HA2, S100A1, F3, MMEL1, ADAM10, CD5L, REG3A, PSMD10, GFAP, BEST1, CCL27, COL18A1, FOXO3, OPA1, ICAM1, SREBF2, TTR, IL9, ADORA2A, VWF, PEMT, STAT5A, SCYL1, HPN, MSH3,
RASAL1, GGTLC1, ACE2, DDAH1, HLF, MMP9, CSF3, HBE1, NOLC1, VEGFD, PRH2, ADIPOQ, CYGB, NFKB1, SERPINH1, MSTN, TP63, HBB, CCN6, ATRNL1, CXCR3, EIF4E, RLN2, PRKN, BDNF,
ESR1, MYC, ASRGL1, PPP1R1A, CLTC, F10, CLU, CDKN1A, VSX1, SMAD3, CD9, ACP3, RACK1, DDOST, MOK, FOXA3, NR0B2, TMSB4X, GCKR, GABPA, SMG1, LOC102724197, LIFR, MAP2K4, ANPEP,
HIF1AN, CCR1, TCF21, CMAS, TALDO1, BMP2, CCL4L1, HPSE, ANXA2, AGTR1, WDR26, SYK, AGER, ITGBL1, SDC1, IFNG, NOP10, NGB, NGF, ATF2, HMGB1, ANXA6, CGA, ERN1, LEPR,
MEFV, CALCA, COL1A1, HK2, YY1, MIF, NFE2L2, MYCN, FAS, ARHGEF2, PSTPIP2, MED23, ARRB1, TIMP3, IL2RA, VPS51, SMAD7, HGFAC, LIPA, GADD45G, AKAP12, PDGFRA, TNFRSF1B, OPN1LW, WNT10A,
CYP2R1, HAS2, SEMA7A, CNBP, NOS3, SRF, HSPG2, RGN, ATM, MTOR, SERPING1, CREB1, SLC10A1, NFATC1, COMP, NR1H4, CD34, EGFR, FOXA2, PWWP2A, IFNL3, NLRP6, UGT1A1, NLRC5, GNMT,
MAPK14, AANAT, UTS2, ANGPTL2, ROCK1, GSTK1, CD248, BSG, CP, DCN, PTEN, ELK3, RCAN1, MAS1, RNH1, CHI3L1, ZEB1, MMP2, S100A6, CYBA, FETUB, AHSA1, MYDGF, SH3BP5, PREP,
CELF1, IL1B, HES1, SERPINB3, CD44, JAK2, MAPK8, SATB1, DMD, SESN3, SORT1, ENTPD2, LAMC1, DUSP9, CXCL9, ITGAX, IFI27, PAG1, MST1R, MFGE8, BBS9, HLA-C, TNFSF15, HLA-G, SEMA6A,
ROS1, CHIT1, LDLR, HPX, SLC22A1, SUFU, ARHGEF1, LGALS9, ETV6, RABEPK, ALAD, MSMP, CBLIF, FABP1, PSAT1, FOXP3, ACAT1, PDE4A, BBS2, MFN2, NUP62, POLDIP2, MT1B, KCNH8, TRPV4,
ZNRD2, MSC, SERPINB6, KLF2, PIK3CB, CTHRC1, TREM1, PRRX1, IGFBP7, NPEPPS, POU5F1, BBS1, IL12A, SLC33A1, LNPEP, SPARC, MAP1S, GPT, BBS10, NGFR, IL17RC, TLR2, PTGIS, IRS2, TIMP1,
NPAS2, CTNNB1, COL4A1, MMP12, LGALS1, DCTN4, AIMP2, GPX1, ERO1A, TDO2, SMURF2, JAM3, SULT2A1, VDR, ST14, AGTR2, CYS1, FN1, UTS2R, POU2AF1, OTC, SLC2A4, HFE, NCF2, STAT4,
ITGAM, MEN1, INHBA, CAT, XCR1, IL34, BID, LRPAP1, PTRH2, GRAP2, TP53BP2, MMRN1, PAEP, SIRT2, VIPR1, PPP1R2C, SRR, NLRP3, TRIM5, SLC52A2, GPD1, CBR1, CTSL, APLN, UBE2I,
CCND2, ISG20, MST1, ACTA2, IFNB1, SUGP1, PRKAA1, RIPK1, CXCL16, KMT2D, SLC26A3, IL22, TNFAIP3, MMP1, ZFP36, CRNKL1, ELAVL1, MAP3K5, ASCC1, CREBBP, LAMC2, PROS1, ANGPT2, CHRM3, JCHAIN,
EZH1, TGM2, SMN2, SOX9, PIK3CG, NHP2, MTHFR, GNPAT, OSCP1, IL13RA1, ECM1, HPD, JAK1, AGAP2, GGT1, CCL2, SECISBP2, SVIP, SDC2, SMPD1, MLYCD, MYOC, AKT1, STARD13, THY1,
IFT27, NPPA, RNF19A, GDF15, AHR, HTR2A, IFNA1, GAS6, KITLG, CYBB, GC, S100B, STXBP5L, SLC22A3, ALDH7A1, WNT2, ASH1L, KDM3A, DDR1, RARA, ATG14, SST, INPP5E, PPARA, TLX2,
F2RL1, SERPINA6, LGMN, PTK2B, ARHGEF7, GLI2, CTF1, BBS12, YAP1, CDC50A, ADAR, LECT2, MKS1, IGF2R, CEP290, DUSP5, EZH2, TMEFF2, ACE, PROM1, IFNA13, EXTL3, RBP1, NFE2, GDF2,
AFP, CD274, MDM4, CC2D2A, SEPTIN4, RXRA, CXCR6, MCL1, WNT4, TAB1, IGFBP2, SDCCAG8, LPA, ADD3, RNF111, APOB, GSTA3, PIN1, STING1, SUCNR1, IDH1, ATG2A, SLC30A10, COMMD1, ASL,
BAK1, MIA2, ELANE, EGR1, P2RX4, OGT, REN, TBK1, MMP7, PDLIM3, FGFR1, SMAD9, IL15, SEPTIN6, IL18, JUN, FOXF1, ANGPT1, KLF4, SLC25A5, TMEM67, PRH1, B2M, PCSK7, PEX1,
MC4R, TCF4, BRD1, BBS4, MATN2, BCHE, COL1A2, PCBP4, CCDC88A, NOX1, FZD7, ALOX5, SUN2, HTR7, ARRB2, TF, HDAC4, HRC, SOCS1, XPR1, FOXM1, BMPER, APLNR, CTSB, PF4,
CXCL6, ARMH1, CSF1, GDNF, ARNT, PLIN2, FAM168B, SMARCA4, PADI2, MRTFA, ASCL1, LHX2, VTN, GFER, MT-CO2, APRT, ACTA1, MAPK3, ENPP2, AREG, MECP2, LEP, MMP3, SHBG, TAF1,
IL32, CYP26A1, RAB25, PSMD7, COX8A, PLA2G6, GPR35, LEF1, SMUG1, MAOA, ALB, SPP1, APOA4, HLA-DRB1, IL17RA, IL11, CAV1, POLG, FGF21, BCL2A1, NRP1, RELN, S1PR2, CARD9, IL23A,
HSD17B13, SIRT3, TAGLN2, SERPINF1, IL10, CYP3A4, NR3C1, GLI3, LIN28B, KIR2DL3, HINT1, THBS1, HDGF, GBA1, ZBTB7A, SPHK2, SPRY2, SERPINA1, FAT1, BRSK1, APOE, IFNGR2, NDRG2, GLI1, MICA,
LGALS3, NR1I2, PRDX1, HSF1, HMOX1, APOM, MUC1, CYP2D6, EDNRB, BMP7, GRB2, NPHP3, MPRIP, TNFRSF12A, CORIN, TPPP3, FUT1, LZTFL1, TP53, MSLN, SLPI, HACD1, HIPK2, TLR4, SPIB,
IL17A, EIF3B, SLC2A1, MAP2K7, SOD2, WDPCP, MBTPS1, CCL4L2, PLAG1, TGFB3, DCDC2, BAMBI, LOX, PLIN1, ABCC1, TNF, PPARGC1A, SMAD4, ITIH4, MASP1, CCN3, CISH, SERPINE1, EPCAM, NOTCH2,
MTX1, HAVCR2, BECN1, SCTR, TFR2, TRIM22, CD38, POTEF, PGF, INSR, TGFBI, RHOA, LDHA, SMARCA1, WWP2, C1QB, ENG, LBP, SMAD2, TRIB3, ANKS6, RBMS3, F5, IFNL4, TLR9,
FBXO31, KEAP1, AKR1A1, BMP1, IDO1, SETD2, NEK8, DCTN6, PCOLCE, SENP2, NELL1, TACR1, HOXD13, GLIS3, SNAI1, PLG, PIK3CD, EGLN2, PTPN13, S100A12, A2M, LCN2, MTAP, HSD11B2, C1QTNF7,
ATIC, TNC, IFT172, TNFSF9, ITGA11, MTTP, RAPGEF3, SKP2, IL31RA, TAT, ITGA1, MAPK1, FADS1, IL25, NPHP1, S100A4, TAC1, AOC3, FMOD, SORBS1, SQSTM1, PTCH1, LGALS8, CFAP418, SREBF1,
IL12RB1, PRTN3, VCAM1, LANCL1, TLR7, MARK2, PKM, KLK3, EBNA1BP2, IL7R, PNPLA3, TLR3, NCF1, SMO, TRIM32, THBS2, RNF7, NR2C2, DLX3, TGFA, SCT, ABCB11, CASP8, CCN2, ATP7B,
NPC1, MAT2B, CYP2E1, TMED7, TPH2, TTC8, GDF11, SDC4, SH3BP4, CXCR4, SLC4A1, SLC17A2, LIN28A, WNT2B, HDAC11, PLA2G4A, HIF1A, CXCL11, TIMD4, PLB1, UNC93B1, FBRS, CXCL8, SPRR2A, MBOAT7,
CALM2, CD74, PCLAF, EPAS1, POSTN, F2, GSTT1, AIRE, CRP, MUL1, NUDT11, SERPINA7, IL7, TM6SF2, AGO2, RXFP1, IRF5, STAM, ADIPOR1, HABP2, DKK1, AEBP1, CD81, NPPC, F2R,
INPP5D, GZMB, COL3A1, ARTN, PPARG, RETN, NOX4, GGTLC3, KRT7, PTHLH, CD40, FABP2, SLC25A13, NAAA, SLC22A8, DHCR7, LRP2, DKK2, FBLN5, ALLC, IL33, HGF, HDC, IL1RN, IL17F,
CCNE1, OSM, DPP4, MMP14, PMM2, SIRT1, CD68, STK11, SLC13A4, EDN1, CCDC28B, GOLM1, STAT3, P2RX7, SKIC3, ABCD3, RENBP, JAG1, BBS7, NOTCH1, CCR5, FAH, ELN, HDAC9, CNR1,
CAP1, NR1D2, PSMD9, SLC52A1

Gene list: Fibrosis, Liver
Link: https://www.disgenet.org/browser/0/1/0/C0239946
